Pulmonary function
Homo sapiens, Harmonizome dataset GWAS Catalog SNP-Phenotype Associations

Link: https://www.ebi.ac.uk/gwas/search?query=Pulmonary function
Set type: phenotype
Association: gene-phenotype associations by manual GWAS curation
Measurement: genetic association by data aggregation from genome-wide association and other genetic association studies

Genes (36):
- INTS12 (integrator complex subunit 12)
- MFAP2 (microfibril associated protein 2)
- AGER (advanced glycosylation end-product specific receptor)
- THSD4 (thrombospondin type 1 domain containing 4)
- RARB (retinoic acid receptor beta)
- CDC123 (cell division cycle 123)
- TNS1 (tensin 1)
- LRMDA (leucine rich melanocyte differentiation associated)
- HTR4 (5-hydroxytryptamine receptor 4)
- CFDP1 (chromatin remodeling protein CFDP1)
- CCDC38 (coiled-coil domain containing 38)
- ADAM19 (ADAM metallopeptidase domain 19)
- ZKSCAN3 (zinc finger with KRAB and SCAN domains 3)
- ADGRG6 (adhesion G protein-coupled receptor G6)
- ARMC2 (armadillo repeat containing 2)
- LRP1 (LDL receptor related protein 1)
- MECOM (MDS1 and EVI1 complex locus)
- MMP15 (matrix metallopeptidase 15)
- ASB1 (ankyrin repeat and SOCS box containing 1)
- DAAM2 (dishevelled associated activator of morphogenesis 2)
- FAM13A (family with sequence similarity 13 member A)
- WWOX (WW domain containing oxidoreductase)
- MICB (MHC class I polypeptide-related sequence B)
- CASC15 (cancer susceptibility 15)
- CHRNA3 (cholinergic receptor nicotinic alpha 3 subunit)
- SNRPN (small nuclear ribonucleoprotein polypeptide N)
- ITGA1 (integrin subunit alpha 1)
- PITPNC1 (phosphatidylinositol transfer protein cytoplasmic 1)
- ADARB1 (adenosine deaminase RNA specific B1)
- TRIM71 (tripartite motif containing 71)
- PPP1R14C (protein phosphatase 1 regulatory inhibitor subunit 14C)
- RHBDD1 (rhomboid domain containing 1)
- SNTG1 (syntrophin gamma 1)
- NID2 (nidogen 2)
- ASXL3 (ASXL transcriptional regulator 3)
- IL6R (interleukin 6 receptor)
